Gene set: septin complex
Species: Homo sapiens
Database: Harmonizome dataset COMPARTMENTS Text-mining Protein Localization Evidence Scores
Description: A protein complex containing septins. Typically, these complexes contain multiple septins and are oligomeric. (Gene Ontology, GO_0031105)
Set type: cellular component
Association: protein-cellular component associations from automated text-mining of biomedical literature
Measurement: association by text-mining

Genes (70):
SEPTIN5, SEPTIN7, SEPTIN9, SEPTIN6, SEPTIN11, SEPTIN8, SEPTIN4, SEPTIN3, SEPTIN1, SEPTIN2, ANLN, SEPTIN12, SEPTIN14, SEPTIN10, SEPTIN7P2, CDC42EP5, NIM1K, CDC42, SPNS1, CDC14A, CDC42EP2, TRIM9, GIMAP2, CDC42EP3, SOCS4,
ASPA, NSMCE2, SH3GL1, CDC42EP4, TEX14, DNAJB13, SOCS7, MLLT6, SUMO1, SSPN, SLC26A8, HPCAL1, MLLT3, ARHGEF18, STK38, CAPZB, EXOC2, KIF14, MARK1, STX1A, ACKR5, LRSAM1, KIDINS220, OSBP, AMPH,
AFF1, RASGRF1, UBA2, ACIN1, SNW1, PSTPIP1, GRIK4, RTKN, RACK1, CDK5R1, VPS29, ORAI1, SLC1A3, GNA15, GNA11, NTRK1, SNCAIP, CHFR, SFTPA1, CENPE
